Organism: Homo sapiens
Source: Enrichr library Rummagene signatures
Set type: gene sets mined from supplementary tables of open-access papers
Resource: https://rummagene.com/

Labelled up (187):
RNF152, NEK9, IL6ST, BTN2A2, HHAT, CADPS, GRIP2, RBMS2, AOX1, ELFN2, LASP1, SLC10A5, DENND2A, CAPN5, STON1-GTF2A1L, ADH1A, GPR149, AKR1C1, GAB4, COL16A1, DCTN4, PHC1, AFF1, RIMBP2, LIX1,
LIX1L, TNFRSF11A, AIDA, ISX, DOCK2, RGL3, TTR, VTN, SPEG, TNFSF15, UPK3A, RPS12, PCP4, GASK1B, BTG2, ERMP1, SAMD4A, SPTLC3, NFIL3, UPK3BL1, IFIT2, ZSWIM5, TUBB4A, MYO7A, NEU3,
SGCB, KIF12, ABCC3, SUSD5, KCNB1, RASSF2, MR1, GRAMD1C, PGAP1, SATB1, PRR16, HS3ST3B1, NID1, EEFSEC, RANBP17, GSN, UBE2L6, FLNC, IL1RAPL1, IL17RD, F2R, ANKRD50, SFTPA2, PDZD2, KIAA1217,
AKR1C2, PCNX4, SFTPA1, ATP9A, LYRM9, THBS1, DAB2, COL27A1, PPP1R12B, EPHA4, AKR1C4, CLEC3A, EFNB2, GRIN2D, BTN2A1, STON1, SLC17A4, COLEC12, NCOA2, BLNK, CALD1, ADH1C, TSPOAP1, NAT10, PLEKHA2,
ZFHX4, WNK4, AKR1C3, SCN8A, ANO6, MAST3, RASGRF1, KCTD12, NCALD, SDC2, PNMA8A, CACNA1C, ADH1B, GAB2, GNG2, ROS1, MAB21L4, GPC6, CLIP3, SERPINA11, TSPAN7, SLC24A2, CLSTN3, ABCA1, GGT7,
DMKN, SLC18B1, SALL2, SLC12A6, CPLX2, NFASC, STING1, SFXN3, ITGA9, ARHGEF40, CPLANE1, DNAH5, DACH1, PBX1, C1R, SLC4A4, STK32A, CYRIA, NAALAD2, CD109, ADCY2, SRCIN1, RASA4, SALL4, RASA4B,
CRTAP, CTTNBP2NL, GRIA2, B3GALT5, NCAM1, BTN2A3P, RTN1, ABTB2, RNF212, MARF1, GPR85, SAMD5, SORL1, CLSTN2, ARHGEF25, KCNK13, KCNJ3, SLC9A3, ZNF483, ANKDD1A, RORC, SYNGR1, TNC, ANO1, SHH,
MOCOS, ADAMTS1, NALF2, SLC7A8, BMX, N4BP3, ADAMTSL1, ERP27, PIK3IP1, NIPAL2, PALM2AKAP2, NSG1

Gene list: PMC8113490-41467 2021 23055 MOESM6 ESM.xlsx-Figure 6-Up 1
Study: PMC8113490
